Organism: Mus musculus
Source: Mouse Genome Informatics, Mammalian Phenotype annotations of single-gene genotypes

Genes whose perturbation gives this phenotype (1):
- Csf1 (colony stimulating factor 1 (macrophage)): Csf1<op>/Csf1<op> PMID:1887865

Phenotype: thymus medulla atrophy
acquired diminution of the inner area of thymus lobules associated with wasting as from death and reabsorption of cells, diminished cellular proliferation, decreased cellular volume, pressure, ischemia, malnutrition, reduced function or malfunction, or hormonal changes
Identifier: MP:0013586
Synonyms: atrophic thymic medulla; atrophic thymus medulla; thymic medulla atrophy
Parent terms: is a abnormal thymus medulla morphology; is a thymus atrophy
